Organism: Bos taurus
Source: Gene Ontology annotations
Aspect: biological process
Evidence codes: IEA electronic annotation

Genes annotated directly (1):
- LRRC58 (leucine rich repeat containing 58): involved in, IEA

GO term: regulation of taurine biosynthetic process
Any process that modulates the rate, frequency or extent of taurine biosynthesis.
Identifier: GO:0062089
Parent terms: is a regulation of biosynthetic process; is a regulation of sulfur metabolic process
Regulates: regulates taurine biosynthetic process
